retinal spots
Mus musculus (genes given as human orthologs), Harmonizome dataset MPO Gene-Phenotype Associations

the appearance of roundish lesions on the retina, frequently white, and may be due to inflammation, degeneration, vasculitis, exudates, edema or mineral deposits (Mammalian Phenotype Ontology, MP_0012671)

Link: http://www.informatics.jax.org/searches/Phat.cgi?id=MP:0012671
Set type: phenotype
Association: gene-phenotype associations from phenotyping studies of knockout mice
Measurement: association by various assays depending on phenotype

Genes (8):
CRX, RPE65, PRPH2, MFRP, PDE6A, LAMA1, NPHP4, RPGRIP1
